Gene list: GOBP_REGULATION_OF_CELL_SUBSTRATE_JUNCTION_ORGANIZATION
Species: Homo sapiens
Database: MSigDB 2026.2.Hs, GO biological process
Description: regulation of cell-substrate junction organization
Exact source: GO:0150116

Members (76):
- ABL1 (ABL proto-oncogene 1, non-receptor tyrosine kinase)
- ACTG1 (actin gamma 1)
- ACVRL1 (activin A receptor like type 1)
- ANKRD28 (ankyrin repeat domain 28)
- APOD (apolipoprotein D)
- ARF6 (ARF GTPase 6)
- ARHGAP6 (Rho GTPase activating protein 6)
- CAMSAP3 (calmodulin regulated spectrin associated protein family member 3)
- CAPN2 (calpain 2)
- CFL1 (cofilin 1)
- CLASP1 (cytoplasmic linker associated protein 1)
- CLASP2 (cytoplasmic linker associated protein 2)
- COL16A1 (collagen type XVI alpha 1 chain)
- CORO1C (coronin 1C)
- CUL5 (cullin 5)
- DAPK3 (death associated protein kinase 3)
- DLC1 (DLC1 Rho GTPase activating protein)
- DMTN (dematin actin binding protein)
- DUSP22 (dual specificity phosphatase 22)
- DUSP3 (dual specificity phosphatase 3)
- EFNA5 (ephrin A5)
- EPHA3 (EPH receptor A3)
- FAM107A (family with sequence similarity 107 member A)
- FERMT2 (FERM domain containing kindlin 2)
- GPM6B (glycoprotein M6B)
- GREM1 (gremlin 1, DAN family BMP antagonist)
- HRG (histidine rich glycoprotein)
- IQSEC1 (IQ motif and Sec7 domain ArfGEF 1)
- ITGB1BP1 (integrin subunit beta 1 binding protein 1)
- KDR (kinase insert domain receptor)
- LAMTOR2 (late endosomal/lysosomal adaptor, MAPK and MTOR activator 2)
- LDB1 (LIM domain binding 1)
- LIMCH1 (LIM and calponin homology domains 1)
- MACF1 (microtubule actin crosslinking factor 1)
- MAP4K4 (mitogen-activated protein kinase kinase kinase kinase 4)
- MAPRE2 (microtubule associated protein RP/EB family member 2)
- MMP14 (matrix metallopeptidase 14)
- MYOC (myocilin)
- NRP1 (neuropilin 1)
- OSBPL3 (oxysterol binding protein like 3)
- PAK4 (p21 (RAC1) activated kinase 4)
- PEAK1 (pseudopodium enriched atypical kinase 1)
- PHLDB2 (pleckstrin homology like domain family B member 2)
- PIK3R1 (phosphoinositide-3-kinase regulatory subunit 1)
- PPM1F (protein phosphatase, Mg2+/Mn2+ dependent 1F)
- PRKCA (protein kinase C alpha)
- PTEN (phosphatase and tensin homolog)
- PTK2 (protein tyrosine kinase 2)
- PTPRA (protein tyrosine phosphatase receptor type A)
- PTPRJ (protein tyrosine phosphatase receptor type J)
- RAB40A (RAB40A, member RAS oncogene family)
- RAB40C (RAB40C, member RAS oncogene family)
- RAC1 (Rac family small GTPase 1)
- RCC2 (regulator of chromosome condensation 2)
- RHOA (ras homolog family member A)
- RHOD (ras homolog family member D)
- RHOU (ras homolog family member U)
- RNF7 (ring finger protein 7)
- ROCK1 (Rho associated coiled-coil containing protein kinase 1)
- ROCK2 (Rho associated coiled-coil containing protein kinase 2)
- S100A10 (S100 calcium binding protein A10)
- SDC4 (syndecan 4)
- SFRP1 (secreted frizzled related protein 1)
- SLC9A1 (solute carrier family 9 member A1)
- SLK (STE20 like kinase)
- SMAD3 (SMAD family member 3)
- SRC (SRC proto-oncogene, non-receptor tyrosine kinase)
- TEK (TEK receptor tyrosine kinase)
- THBS1 (thrombospondin 1)
- THY1 (Thy-1 cell surface antigen)
- TLN1 (talin 1)
- TSC1 (TSC complex subunit 1)
- VAPA (VAMP associated protein A)
- VCL (vinculin)
- VEGFA (vascular endothelial growth factor A)
- WNT4 (Wnt family member 4)
